Organism: Mus musculus
Source: Gene Ontology annotations
Aspect: biological process
Evidence codes: IDA direct assay; IMP mutant phenotype; TAS traceable author statement

Genes annotated directly (4):
- Gab3 (growth factor receptor bound protein 2-associated protein 3): acts upstream of or within, IMP PMID:31375526
- Cited1 (Cbp/p300-interacting transactivator with Glu/Asp-rich carboxy-terminal domain 1): involved in, IDA PMID:9811838
- Stat5b (signal transducer and activator of transcription 5B): acts upstream of or within, IMP PMID:9841920
- Jak3 (Janus kinase 3): involved in, TAS PMID:9973401

Further genes annotated to more specific terms (12):
Cd7, Ifng, Il2, Il2ra, Il2rb, Il2rg, Jak1, Prkaca, Sectm1a, Sectm1b, Stat3, Stat5a

GO term: response to interleukin-2
Any process that results in a change in state or activity of a cell or an organism (in terms of movement, secretion, enzyme production, gene expression, etc.) as a result of an interleukin-2 stimulus.
Identifier: GO:0070669
Synonyms: response to IL-2
Parent terms: is a response to cytokine
Child terms with annotated genes: cellular response to interleukin-2 (13)
